Organism: Homo sapiens
Source: ChEA3 tissue library, ovary
Content: genes co-expressed with the factor in samples of this tissue

Co-expressed genes (300):
TK1 ALYREF ASF1B PKMYT1 CDCA5 DHFR UBE2C BIRC5 REEP4 PLK1 POC1A FEN1 BCL2L12 UBE2S CDC45 TUBG1 SLC2A4RG ZWINT GINS2 GFER CFL1 CENPH SSRP1 FANCG FARSA
POLR2E DAZAP1 CDC37 KHSRP OIP5 PPP1R14B MAD2L2 RAD51 EMC6 RALY EMD H1-10 CTDNEP1 TROAP SAC3D1 PTBP1 CCDC137 KIF2C RAB1B CDCA8 SNRPA PIMREG TUBA1B POLA2 TCOF1
TRIP13 PRC1 MXD3 JPT1 NOC2L RNASEH2C RRM2 PITX1 HNRNPM KIF18B MRPL12 PGP NCS1 GTSE1 PRPS1 SIGMAR1 MRPL4 DNTTIP1 YKT6 CDC20 DTYMK ATAD3A PPM1G MCM2 WDR18
INCENP HOMER3 NT5C CDT1 PTTG1 DYNC2I2 CDKN2A EMC8 PAQR4 GADD45GIP1 SGTA FANCA CENPO TMEM109 WDR5 PSMD3 B4GALT2 PHF19 CISD3 FOXM1 CDC6 PFN1 AKT1S1 ACOT7 TEDC2
AURKA TUBA1C ARTN FBL HMCES AURKAIP1 CDC25C HNRNPAB NUDC MRPS34 H2AZ1 MCM7 COTL1 STIP1 MRPL11 SNAPC2 SPAG5 SRM MEN1 POLR3H LMNB1 SAMD1 UNG KIF20A LMNB2
YDJC RUVBL1 TUBB4B CDK2 SAE1 LIG1 E2F1 SLC25A39 HSPBP1 SAPCD2 MCM10 PA2G4 PRPF19 HIRIP3 CLPP STOML2 F8A3 POLD2 NFKBIL1 CDKN3 TPX2 SF3A2 WRAP53 RACGAP1 TSR3
PARD6A PHLDA2 NDUFB10 CALM3 NDUFS6 EME1 SNF8 DOHH RPA1 RUVBL2 PAGR1 SLX9 ZC3H18 MRPL37 SHCBP1 NT5C3B FAM131C PIN1 CDK11B CCNB1 TUBB RRP7A TEX261 SUMO3 MED19
SPINDOC ARHGDIA PTPN1 RDM1 HROB RECQL4 KNSTRN RBM42 GRWD1 MCAT MRPS2 OVCA2 TMEM203 POLDIP2 ESPL1 PSMC3 STRA13 EIF5A CENPA PKP3 ZMYND19 TUSC2 CPTP NMT1 TYMS
CLTB THAP4 IFRD2 CDC34 NUSAP1 PSMC3IP PXN RCC1 H2AX CHTF8 RCCD1 SNRPB KIF4A NRM GAL SLC25A10 RNF126 TRAIP MZT2B MIS18A CNFN CCNB2 CAVIN1 CENPM C1orf122
NICOL1 PDAP1 GAR1 PHB1 UBALD2 MRPL23 ENTR1 DCTN3 XRCC6 KRT10 BORCS6 LRRC59 PRMT1 PDXP NSUN5 TUFM URM1 FASTK MLLT1 CCNA2 KIF22 CCT7 RNPS1 PRDM12 DNAJC11
RPS19BP1 MRPS26 DNLZ C9orf40 NCAPG2 FHOD1 FANCI TATDN2 NCLN MRPL38 TACC3 ATP6V0C CLTA H2AZ2 CDCA2 PUSL1 ID1 MTA2 THOP1 OTULINL ENO1 DNMT1 RPL37P6 MANEAL ADRM1
SSNA1 CHMP4B ADM5 TXNL4A SACK1D RBFA WDR54 UBE2I SLC29A2 SMIM45 SRSF9 SIRT6 SNRNP25 MRPS24 MELK TEAD4 ICMT UBE2J2 AGPAT2 FDX2 ARL2 KPNA2 PNPLA2 HNRNPUL1 SENP3

Transcription factor: MYBL2 (MYB proto-oncogene like 2)
